# semaphorin receptor complex

Organism: Rattus norvegicus
Source: Gene Ontology annotations
Aspect: cellular component
Evidence codes: IBA biological aspect of ancestor; IEA electronic annotation; ISO sequence orthology

A stable binary complex of a semaphorin and a plexin, together forming a functional semaphorin receptor.

Genes annotated directly (4):
- Erbb2 (erb-b2 receptor tyrosine kinase 2): part of, ISO
- Plxna1 (plexin A1): part of, ISO
- Plxnb1 (plexin B1): part of, IBA; IEA; ISO
- Sema4d (semaphorin 4D): part of, IEA; ISO

Genes annotated directly: part of, IBA (6):
Plxna2, Plxna3, Plxna4, Plxnb2, Plxnb3, Plxnd1

Identifier: GO:0002116
Synonyms: plexin-neurophilin complex
Parent terms: is a signaling receptor complex
